# CHEMBL:CHEMBL604321

Organism: Homo sapiens
Source: Harmonizome dataset DGIdb Drug Targets 2026
Set type: drug
Association: protein-drug associations by data aggregation and curation
Measurement: association by data aggregation

Genes (9):
TDP2, PTBP1, HTT, GLP1R, POLI, ATXN2, ATAD5, IDH1, GMNN

Link: https://dgidb.org/results?searchType=drug&searchTerms=CHEMBL:CHEMBL604321
